RP11-732M18.3
Homo sapiens, miEAA, NPInter mature

microRNAs (6):
- hsa-miR-7-2-3p
- hsa-miR-3064-3p
- hsa-miR-19b-1-5p
- hsa-miR-7153-5p
- hsa-miR-193b-3p
- hsa-miR-106a-3p
